Organism: Mus musculus
Source: miEAA, miRTarBase mature

microRNAs (1):
mmu-miR-190a-5p

microRNA set: Clcn6
